MP_CALCIFIED_MUSCLE
Mus musculus, MSigDB 2026.2.Mm, Mammalian Phenotype Ontology

pathologic deposition of calcium salts in muscle

Exact source: MP:0003199

Members (10):
Ahsg, Casr, Cebpb, Dmd, Galnt3, Kl, Large1, Sgca, Sgcb, Sgcg
